# epithelial morphology variant WBPhenotype:0000703

Organism: Caenorhabditis elegans
Source: WormEnrichr library RNAi Phenotypes WormBase 2018
Set type: genes associated with a phenotype

Genes (22):
- arx-2 (Actin-related protein 2)
- arx-4 (putative actin-related protein 2/3 complex subunit 2)
- arx-5 (putative actin-related protein 2/3 complex subunit 3)
- arx-6 (putative actin-related protein 2/3 complex subunit 4)
- arx-7 (Actin-related protein 2/3 complex subunit 5)
- ceh-43 (Homeobox domain-containing protein;Homeobox protein ceh-43)
- cuti-1 (Protein cuti-1)
- dlg-1 (Disks large homolog 1)
- dss-1 (putative 26S proteasome complex subunit dss-1)
- let-413 (PDZ domain-containing protein;Protein Scribble homolog let-413)
- mep-1 (MOG interacting and ectopic P-granules protein 1)
- mrpl-45 (Large ribosomal subunit protein mL45)
- nhr-25 (Nuclear hormone receptor family member nhr-25)
- pad-2 (GDP-fucose protein O-fucosyltransferase 2)
- pign-1 (GPI ethanolamine phosphate transferase 1)
- pxf-1 (Rap guanine nucleotide exchange factor;Rap guanine nucleotide exchange factor 2)
- rnt-1 (Runt-related transcription factor rnt-1)
- sec-23 (Protein transport protein SEC23)
- tbx-8 (T-box transcription factor tbx-8)
- tbx-9 (T-box transcription factor tbx-9)
- wsp-1 (CRIB domain-containing protein)
- Y71F9AL.6 (Protein PBN1)
